Clayton-Smith Donnai syndrome
Homo sapiens, Enrichr library Rare Diseases GeneRIF ARCHS4 Predictions

Set type: genes associated with a disease
Resource: https://www.ncbi.nlm.nih.gov/gene/about-generif

Genes (200):
MMS22L, SMC1A, HP1BP3, SRRM2, TOP2A, KIF18A, GOLGA2P7, ANKRD17, XRCC2, RRM1, KIF23, NEIL3, FANCD2, CCNA2, BORA, CDCA8, CIP2A, HMGB2, TBC1D13, POLR1A, MTCL2, TROAP, EDEM1, RUMY3, ZFAND3,
PIMREG, KIF20A, CEP72, CDCA2, CENPI, HNRNPU, PBK, YLPM1, CDC25C, KMT2A, NUF2, GAS2L3, SETD1B, BLM, RRM2, CCNB2, DCAF7, UCK2, NCAPG, POLE, CCDC18, TRIM69, PLK1, STIL, AC025263.3,
KIFC1, UBR4, PSRC1, MAD2L1, KIF14, RAD51AP1, NCAPH, SGO2, CDK1, NSD2, ECT2, NDC80, KPNA2, CEP192, TTK, EXO1, ARHGAP11B, RAD21, NEMP1, AGO2, SPEN, RIF1, PPP2R3B, FUS, FANCA,
HNRNPR, ZNF536, RAI1, MCM7, CKAP2, DIAPH3, SH3GL3, UBE2T, CENPE, MCM8, TLCD2, SNX8, EP300, PLK4, MCM6, RUMY2, TPX2, CENPF, BAZ1B, PRRC2B, KIF2C, MRE11, UBE2C, KIF22, DEPDC1,
SGO1, MELK, BRCA1, DHX9, TUBB, HNRNPA3, IQGAP3, PRKDC, INCENP, MKI67, SPDL1, HCFC1, CLSPN, HERC2, AURKB, CKAP5, DEPDC1B, KIF15, TYMS, ABHD16B, ARHGAP11A, SRGAP2B, SMC4, KIF4A, TPR,
CH17-39B16.5, DHFR, MDC1, CEP85, CCNB1, KIF20B, TUBA1B, CCDC14, HJURP, HROB, SFPQ, KNTC1, CCNF, HECTD4, SPC24, E2F8, KNSTRN, GTSE1, SPAG5, NCAPD3, CDC20, NEK2, SPRED2, TRRAP, PCNT,
NCAPG2, FANCI, CDCA3, FOXM1, ASPM, ATAD5, PRC1, POGZ, FBXO5, CDK5RAP2, KIF11, SRCAP, ZWINT, TICRR, TOPBP1, RUMY1, RACGAP1, ATAD2, NUSAP1, ESPL1, SMC2, CBX5, BIRC5, TIMELESS, POLA1,
RP11-1212A22.1, CIT, EP400, TCERG1, RUMY4, TMPO, FAM149A, IPO9, HMMR, ILF3, ANLN, BUB1B, SREK1, SHCBP1, RAD18, AURKA, KRT18P34, CKS2, KIF18B, MCM10, RBM28, ARID1A, NCAPD2, BUB1, CHD7
